OR2A1-AS1 (Homo sapiens): relations recorded in curated interaction databases

OR2A1-AS1 interacts with TRIM25 (BioGRID) [PMID 29117863].